GO0006541 glutamine metabolic process
Rattus norvegicus, miEAA, miRWalk GO mature

microRNAs (1):
- rno-miR-132-3p
